uncombable hair syndrome 2
Homo sapiens, GenCC gene-disease validity submissions

Identifier: MONDO:0014989

Genes (1):
- TGM3 (transglutaminase 3): moderate (autosomal recessive, PanelApp Australia) PMID:26194162 PMID:27866708; limited (autosomal recessive, G2P) PMID:27866708 PMID:28940785
